Set: encounters
Species: Homo sapiens
Database: Harmonizome dataset GeneRIF Biological Term Annotations
Set type: biological term
Association: gene-biological term associations from literature-supported statements describing functions of genes
Measurement: association by literature curation

Genes (10):
NR3C1 LGALS8 TBP HLA-G LGALS1 ITGAL IGF2 TLR9 CD28 LIG1
